GTF2H2 (Homo sapiens): relations recorded in curated interaction databases

GTF2H2 interacts with AR (BioGRID) [PMID 10734072, 21157430, 32814769]; ARHGAP25 (BioGRID) [PMID 26186194]; ATG16L1 (BioGRID) [PMID 30196744]; BRD3 (BioGRID) [PMID 30554943]; CCDC40 (BioGRID) [PMID 27173435]; CCNF (BioGRID) [PMID 33729478]; CCNH (IntAct/DIP/BioGRID/HPRD) [PMID 8692842, 10924514, 11062469, 15220921, 19172752, 19934020 and 2 more]; CD6 (BioGRID) [PMID 33961781]; CDC7 (BioGRID) [PMID 35271311]; CDK10 (BioGRID) [PMID 36736316]; CDK7 (IntAct/BioGRID/HPRD) [PMID 8692842, 9130708, 10924514, 11062469, 15220921, 17643375 and 9 more]; CIAO2A (BioGRID) [PMID 33961781]; CLK4 (BioGRID) [PMID 36736316]; COPS2 (BioGRID) [PMID 17438371]; CTAG2 (BioGRID) [PMID 33961781]; CUL3 (BioGRID) [PMID 35563538]; DNMT3L (BioGRID) [PMID 24952347]; DYNLRB2 (BioGRID) [PMID 27173435]; ENG (IntAct/BioGRID) [PMID 31540324]; ERCC2 (IntAct/DIP/BioGRID/HPRD) [PMID 8652557, 8692841, 8692842, 9771713, 10924514, 11062469 and 7 more]; ERCC3 (IntAct/DIP/BioGRID/HPRD) [PMID 8194529, 8652557, 8692841, 8692842, 9118947, 10924514 and 14 more]; ERCC5 (DIP/BioGRID) [PMID 8652557, 33961781]; ERCC8 (IntAct/DIP/BioGRID/HPRD) [PMID 7664335]; ERRFI1 (BioGRID) [PMID 20351267]; ESR1 (BioGRID) [PMID 31527615].
GTF2H2 interacts with ESR2 (BioGRID) [PMID 29509190]; EXOC3 (BioGRID) [PMID 35831314]; FAM43A (BioGRID) [PMID 32296183]; FBXW7 (BioGRID) [PMID 33658012]; FGFR3 (IntAct) [PMID 31585087]; FGL1 (IntAct/BioGRID) [PMID 26186194, 28514442, 33961781]; FUT11 (BioGRID) [PMID 35831314]; GGPS1 (BioGRID) [PMID 35831314]; GTF2A1 (IntAct/DIP) [PMID 27193682, 33707221]; GTF2A2 (IntAct/DIP) [PMID 27193682, 33707221]; GTF2B (IntAct/DIP) [PMID 27193682, 33707221]; GTF2E1 (IntAct/DIP/BioGRID) [PMID 25492609, 27193682, 33707221]; GTF2E2 (IntAct/DIP) [PMID 27193682, 33707221]; GTF2F1 (IntAct/DIP/BioGRID) [PMID 24981860, 27193682, 33707221]; GTF2F2 (IntAct/DIP) [PMID 27193682, 33707221]; GTF2H1 (IntAct/DIP/BioGRID/HPRD) [PMID 8194529, 8652557, 8692841, 8692842, 9130708, 10924514 and 11 more]; GTF2H2C (BioGRID) [PMID 24981860, 26186194, 28514442]; GTF2H2C_2 (BioGRID) [PMID 24981860, 26186194, 28514442]; GTF2H3 (IntAct/DIP/BioGRID/HPRD) [PMID 8652557, 8692841, 8692842, 12080057, 15220921, 15790571 and 11 more]; GTF2H4 (IntAct/DIP/BioGRID/HPRD) [PMID 8692842, 11062469, 15220921, 19172752, 19934020, 22939629 and 7 more]; GTF2H5 (IntAct/DIP/BioGRID) [PMID 11062469, 15220921, 16669699, 19172752, 24981860, 26340423 and 5 more]; H1-2 (IntAct/BioGRID) [PMID 24981860]; HDLBP (BioGRID) [PMID 36244648]; HEXA (BioGRID) [PMID 35831314]; HNRNPL (BioGRID) [PMID 28611215].
GTF2H2 interacts with HSPB8 (BioGRID) [PMID 33961781]; IFITM2 (HPRD) [PMID 15220921]; IL18 (BioGRID) [PMID 35831314]; ILF2 (BioGRID) [PMID 35831314]; INPPL1 (IntAct) [PMID 31585087]; IRAK4 (BioGRID) [PMID 35831314]; KLF9 (IntAct) [PMID 19934020]; LHX6 (BioGRID) [PMID 26186194, 33961781]; LRRK2 (IntAct) [PMID 31046837]; MED10 (IntAct) [PMID 33707221]; MED11 (IntAct) [PMID 33707221]; MED14 (IntAct) [PMID 33707221]; MED15 (IntAct) [PMID 33707221]; MED16 (IntAct) [PMID 33707221]; MED17 (IntAct) [PMID 33707221]; MED18 (IntAct) [PMID 33707221]; MED19 (IntAct) [PMID 33707221]; MED20 (IntAct) [PMID 33707221]; MED21 (IntAct) [PMID 33707221]; MED22 (IntAct) [PMID 33707221]; MED23 (IntAct) [PMID 33707221]; MED24 (IntAct) [PMID 33707221]; MED25 (IntAct) [PMID 33707221]; MED27 (IntAct) [PMID 33707221]; MED28 (IntAct) [PMID 33707221].
GTF2H2 interacts with MED29 (IntAct) [PMID 33707221]; MED30 (IntAct) [PMID 33707221]; MED31 (IntAct) [PMID 33707221]; MED4 (IntAct) [PMID 33707221]; MED6 (IntAct) [PMID 33707221]; MED7 (IntAct) [PMID 33707221]; MED8 (IntAct) [PMID 33707221]; MED9 (IntAct) [PMID 33707221]; MNAT1 (IntAct/BioGRID/HPRD) [PMID 8692841, 8692842, 15220921, 26340423, 33707221, 33961781]; MYC (BioGRID) [PMID 36424410]; NFATC2 (BioGRID) [PMID 27637333]; NR2C2 (BioGRID) [PMID 30463901]; NR5A2 (BioGRID) [PMID 32296183]; NTAQ1 (BioGRID) [PMID 32296183]; NUPR1 (BioGRID) [PMID 32780723]; PLEKHA4 (BioGRID) [PMID 31091453]; POLR1G (BioGRID) [PMID 35831314]; POLR2A (IntAct/DIP) [PMID 27193682, 33707221]; POLR2B (IntAct/DIP) [PMID 27193682, 33707221]; POLR2C (IntAct/DIP) [PMID 27193682, 33707221]; POLR2D (IntAct/DIP) [PMID 27193682, 33707221]; POLR2E (IntAct/DIP) [PMID 27193682, 33707221]; POLR2F (IntAct/DIP) [PMID 27193682, 33707221]; POLR2G (IntAct/DIP) [PMID 27193682, 33707221]; POLR2H (IntAct/DIP) [PMID 27193682, 33707221].
GTF2H2 interacts with POLR2I (IntAct/DIP) [PMID 27193682, 33707221]; POLR2J (IntAct/DIP) [PMID 27193682, 33707221]; POLR2K (IntAct/DIP) [PMID 27193682, 33707221]; POLR2L (IntAct/DIP) [PMID 27193682, 33707221]; PRDM11 (BioGRID) [PMID 24981860]; PRKDC (BioGRID) [PMID 35831314]; PRKN (BioGRID) [PMID 35256949, 35509820]; PRMT2 (BioGRID) [PMID 24981860]; RET (IntAct) [PMID 31585087]; RNF135 (IntAct/BioGRID) [PMID 28514442, 33961781]; SEC24A (BioGRID) [PMID 35831314]; SIRT6 (BioGRID) [PMID 34244565]; SLTM (IntAct) [PMID 31585087]; SRA1 (BioGRID) [PMID 20398657]; STAU1 (BioGRID) [PMID 36232890]; SWSAP1 (BioGRID) [PMID 33961781]; TBP (IntAct/DIP) [PMID 27193682, 33707221]; TCEA1 (IntAct/DIP) [PMID 27193682]; UBA3 (BioGRID) [PMID 35831314]; XPO1 (BioGRID) [PMID 26673895]; ZAP70 (IntAct) [PMID 31585087]; ZNF232 (IntAct/BioGRID) [PMID 28514442, 33961781]; ZRANB1 (BioGRID) [PMID 35944360].
GTF2H2 is affected by tetra-mu3-sulfido-tetrairon (IntAct) [PMID 14681455, 15220921, 22572993, 27193682, 33211877].
GTF2H2 is in a complex with BRCA1 (CORUM) [PMID 9159119]; CCNH (IntAct/CORUM) [PMID 8692842, 9118947, 9852112, 14681455, 15220921, 22572993 and 2 more]; CDK7 (IntAct/CORUM) [PMID 8692842, 9118947, 9852112, 14681455, 15220921, 22572993 and 2 more]; ERCC2 (IntAct/CORUM) [PMID 8692842, 9118947, 9159119, 9305922, 9852112, 14681455 and 4 more]; ERCC3 (IntAct/CORUM) [PMID 8692842, 9118947, 9159119, 9305922, 9852112, 14681455 and 4 more]; GTF2B (CORUM) [PMID 9159119, 9305922]; GTF2E1 (CORUM) [PMID 9159119, 9305922]; GTF2E2 (CORUM) [PMID 9159119, 9305922]; GTF2F1 (CORUM) [PMID 9159119, 9305922]; GTF2F2 (CORUM) [PMID 9159119, 9305922]; GTF2H1 (IntAct/CORUM) [PMID 8692842, 9118947, 9159119, 9305922, 9852112, 14681455 and 4 more]; GTF2H3 (IntAct/CORUM) [PMID 8692842, 9118947, 9159119, 9305922, 9852112, 14681455 and 4 more]; GTF2H4 (IntAct/CORUM) [PMID 8692842, 9118947, 9159119, 9305922, 9852112, 14681455 and 4 more]; GTF2H5 (IntAct/CORUM) [PMID 8692842, 14681455, 15220921, 22572993, 27193682, 33211877]; MED21 (CORUM) [PMID 9159119]; MNAT1 (IntAct/CORUM) [PMID 8692842, 9118947, 9852112, 14681455, 15220921, 22572993 and 2 more]; POLR2A (CORUM) [PMID 9159119, 9305922]; POLR2B (CORUM) [PMID 9159119, 9305922]; POLR2C (CORUM) [PMID 9159119, 9305922]; POLR2D (CORUM) [PMID 9159119, 9305922]; POLR2E (CORUM) [PMID 9159119, 9305922]; POLR2F (CORUM) [PMID 9159119, 9305922]; POLR2G (CORUM) [PMID 9159119, 9305922]; POLR2H (CORUM) [PMID 9159119, 9305922]; POLR2I (CORUM) [PMID 9159119, 9305922].
GTF2H2 is in a complex with POLR2J (CORUM) [PMID 9159119, 9305922]; POLR2K (CORUM) [PMID 9159119, 9305922]; POLR2L (CORUM) [PMID 9159119, 9305922]; TBP (CORUM) [PMID 9159119, 9305922].